Transcription factor: SP5 (Sp5 transcription factor)
Species: Homo sapiens
Database: ChEA3 tissue library, brain
Content: genes co-expressed with the factor in samples of this tissue

Co-expressed genes (300):
KRT36, IFITM2, VN1R65P, DIO3, RPL12P38, SRP68P2, IFITM3, TNPO1P2, PLEKHA4, NOP16, RP11-214N15.5, RP11-438O11.1, TMSB4X, AL928654.7, ZNF736P10Y, MTCO1P40, GYPC, SUMO2P7, HEBP2, AC107983.4, LYPLA1P1, RAC1P1, COG7, RNF7, COX5AP2,
NOA1, SLC25A5, GDF10, RP13-383K5.4, TMCO6, HINT1, SEM1, NR2F2, HMGN2P7, RPS4X, RP11-290O12.1, NACA, FGFBP3, SERF2, NSA2, TCEAL9, CROCCP1, TMA7, CENPA, COX7C, CHCHD1, RPL24, OSTCP4, CUTA, RPLP2,
ANKRD19P, RPL22, NAP1L1, AC006386.1, AC012005.1, PUF60, BRI3, RPS21, RPL7A, NAP1L1P1, EFNB1, AC151960.1, ZNF90, RP11-618I10.2, IFITM9P, CTD-2248H3.1, MRPL35P4, IGKV6D-21, TRAJ59, RP11-23B5.2, LARP1BP3, RFPL4AP7, IGLV3-17, LL22NC03-84E4.11, AC015818.6,
RP11-413N13.1, TRAJ60, RP11-324E6.4, RP13-77O11.8, SSX15P, GS1-388B5.8, TRAPPC2P5, RP4-655L22.5, TSPY16P, RP11-541G7.4, RP11-395E19.5, HPRT1P3, IGHD2OR15-2A, IGHD2OR15-2B, KRT18P53, AC005042.1, AC006499.9, AC008622.1, AC010518.2, AC011380.1, AC012363.1, AC016734.1, AC022210.1, AC026449.1, AC055866.1,
AC063956.1, AC063956.2, AC069499.1, AC073130.2, AC098784.1, AC104581.1, AC105009.1, AL135842.1, AL138751.1, AL158839.1, AL162426.1, AL356135.1, AP001888.1, CH17-184J24.5, CR759815.1, CR847794.1, CT476828.15, CT476828.7, CT476828.8, GU182339.12, GU182339.6, GU182343.5, GU182347.12, GU182352.6, GU182354.3,
GU182354.5, GU182358.3, IGHD1-1, IGHD1-14, IGHD1-20, IGHD1-26, IGHD1-7, IGHD1OR15-1A, IGHD1OR15-1B, IGHD2-15, IGHD2-2, IGHD2-21, IGHD2-8, IGHD3-16, IGHD3-22, IGHD3-3, IGHD3-9, IGHD4-11, IGHD4-17, IGHD4-23, IGHD4-4, IGHD4OR15-4A, IGHD4OR15-4B, IGHD5-12, IGHD5-18,
IGHD5-24, IGHD5-5, IGHD5OR15-5A, IGHD5OR15-5B, IGHD6-13, IGHD6-19, IGHD6-25, IGHD6-6, IGHD7-27, IGHVIII-22-2, MICG, NMTRS-TGA3-1, RP1-66C13.2, RP11-145M9.2, RP11-157B13.10, RP11-324E6.8, RP11-467N20.8, RP4-655C5.7, RP6-166C19.18, RP6-166C19.23, TEX28P1, TEX28P2, TRBD1, TRDD1, TRDD2,
TRDD3, USP9YP24, VN1R105P, WI2-1043J20.1, XXBAC-BCX105G6.11, ZNF736P12Y, GU182353.5, GU182355.5, IGLV3-30, IGHJ1P, ELOCP12, ELOCP6, GU182360.3, RP11-1437A8.2, RP11-586K12.7, AL049872.1, AC018902.1, RP11-109F19.1, RP11-564H18.1, CH17-184J24.3, CH17-184J24.4, CH17-220P3.1, CH17-220P3.2, CH17-220P3.3, AC013268.4,
RP11-453N3.7, AC007322.5, REXO1L9P, CTD-3216D2.4, RP11-275O4.4, RP5-1021I20.7, ZYXP1, ELOCP35, RP11-468N14.3, IGKV2-36, TRBJ2-1, RP11-651H2.1, IGKV2-4, MTND1P1, TSPY18P, TSPY19P, SPRR2C, USP9YP15, RP11-552E4.4, TSPY21P, IGHVII-67-1, RP11-434J24.3, IGLJ4, RP11-450H5.4, IGHV1-14,
IGHV3-65, AF196972.10, RP11-147B8.3, RP11-31A23.1, IGHV1-68, RP11-183E24.1, RP11-163I18.2, IGHVIII-26-1, RP6-166C19.17, RP6-166C19.20, AC009121.1, LCE3B, AC078974.2, ZNF736P4Y, AC010518.3, RP11-373F14.1, RP11-790L1.3, RP11-56L13.6, LL22NC03-102D1.16, IGHVIII-67-3, IGHJ2P, CT47A6, RP1-197O17.3, PHKG1P4, HSFY7P,
HSFY8P, MTND2P3, RP11-443C10.3, RP11-429G17.2, RP11-408E5.8, RP11-417P24.1, RP11-736K12.1, RP11-744J10.2, CDY2B, RP11-726G23.6, AC024361.1, RP3-406C18.1, IGHVII-65-1, RP11-539E17.3, RP11-390C19.1, KRTAP9-10P, RP11-700E23.3, RPL37P21, RP11-467N20.11, IGKV3-31, IGHV1OR16-2, IGHV3-54, RP11-27G13.5, RP1-81D8.6, RP11-366N18.5,
RP1-249C1.1, HSFY6P, RP11-726G23.3, PLCE1P1, IGKV2D-36, GU182338.2, CTD-2526L21.2, MTND3P20, ELOCP13, RP11-378N18.1, CTD-2358C21.2, RP11-485B17.3, RP11-776A13.4, RP11-373F14.2, AC126407.1, AC007967.2, RP11-303G3.10, RP11-483E23.5, IGHV1-12, RP5-1004I9.2, IGKV3D-31, RP1-43O17.2, DASS-397D15.5, RP11-448N11.3, RAB9AP1
